Synbranchus marmoratus: curated Gene Ontology annotations
Source: UniProt-GOA
Evidence codes: ISS sequence or structural similarity

mitochondrial inner membrane (cellular component, GO:0005743)
- mt-cyb (Cytochrome b): located in, ISS
